# JUN (Jun proto-oncogene, AP-1 transcription factor subunit) (part 1 of 5)

Organism: Homo sapiens
Source: TFLink, small- and large-scale evidence

Targets (16452):
A1BG, A1CF, A2ML1, A3GALT2, A4GALT, AAAS, AACS, AADAC, AADACL3, AADAT, AAGAB, AAK1, AAMDC, AAMP, AANAT, AAR2, AARD, AARS1, AARS2, AARSD1, AASDH, AASDHPPT, AASS, AATF, ABAT,
ABCA1, ABCA10, ABCA13, ABCA2, ABCA3, ABCA4, ABCA5, ABCA6, ABCA7, ABCA8, ABCA9, ABCB1, ABCB10, ABCB4, ABCB5, ABCB6, ABCB7, ABCB8, ABCB9, ABCC1, ABCC10, ABCC11, ABCC12, ABCC2, ABCC3,
ABCC4, ABCC5, ABCC6, ABCC8, ABCC9, ABCD1, ABCD2, ABCD3, ABCD4, ABCE1, ABCF1, ABCF2, ABCF3, ABCG1, ABCG2, ABCG4, ABHD1, ABHD10, ABHD11, ABHD12, ABHD13, ABHD14A, ABHD14A-ACY1, ABHD14B, ABHD15,
ABHD16A, ABHD16B, ABHD17A, ABHD17B, ABHD17C, ABHD18, ABHD2, ABHD3, ABHD4, ABHD5, ABHD6, ABHD8, ABI1, ABI2, ABI3, ABI3BP, ABITRAM, ABL1, ABL2, ABLIM1, ABLIM2, ABLIM3, ABR, ABRACL, ABRAXAS1,
ABRAXAS2, ABT1, ABTB1, ABTB2, ABTB3, ACAA1, ACAA2, ACACA, ACACB, ACAD10, ACAD11, ACAD8, ACAD9, ACADL, ACADM, ACADS, ACADSB, ACADVL, ACAP1, ACAP2, ACAP3, ACAT1, ACAT2, ACBD3, ACBD4,
ACBD5, ACBD6, ACBD7, ACCS, ACCSL, ACD, ACE, ACE2, ACER2, ACER3, ACHE, ACIN1, ACKR1, ACKR2, ACKR3, ACKR4, ACLY, ACMSD, ACO1, ACO2, ACOD1, ACOT1, ACOT11, ACOT12, ACOT13,
ACOT2, ACOT4, ACOT7, ACOT8, ACOT9, ACOX1, ACOX2, ACOX3, ACOXL, ACP1, ACP2, ACP3, ACP4, ACP5, ACP6, ACP7, ACRBP, ACSBG1, ACSBG2, ACSF2, ACSF3, ACSL1, ACSL3, ACSL4, ACSL5,
ACSL6, ACSM1, ACSM3, ACSM4, ACSS1, ACSS2, ACSS3, ACTA1, ACTA2, ACTB, ACTBL2, ACTG1, ACTG2, ACTL6A, ACTL6B, ACTL7A, ACTL8, ACTMAP, ACTN1, ACTN2, ACTN3, ACTN4, ACTR10, ACTR1A, ACTR1B,
ACTR2, ACTR3, ACTR3B, ACTR3C, ACTR5, ACTR6, ACTR8, ACTRT3, ACVR1, ACVR1B, ACVR1C, ACVR2A, ACVR2B, ACVRL1, ACY1, ACY3, ACYP1, ACYP2, ADA, ADA2, ADAD2, ADAM10, ADAM11, ADAM12, ADAM15,
ADAM17, ADAM19, ADAM22, ADAM23, ADAM28, ADAM29, ADAM32, ADAM8, ADAM9, ADAMTS1, ADAMTS10, ADAMTS12, ADAMTS13, ADAMTS14, ADAMTS15, ADAMTS16, ADAMTS17, ADAMTS18, ADAMTS19, ADAMTS2, ADAMTS3, ADAMTS4, ADAMTS6, ADAMTS7, ADAMTS8,
ADAMTS9, ADAMTSL1, ADAMTSL2, ADAMTSL3, ADAMTSL4, ADAMTSL5, ADAP1, ADAP2, ADAR, ADARB1, ADARB2, ADAT1, ADAT2, ADAT3, ADCK1, ADCK2, ADCK5, ADCY3, ADCY4, ADCY5, ADCY6, ADCY7, ADCY8, ADCY9, ADCYAP1,
ADCYAP1R1, ADD1, ADD2, ADD3, ADGB, ADGRA1, ADGRA2, ADGRA3, ADGRB1, ADGRB2, ADGRB3, ADGRD1, ADGRD2, ADGRE1, ADGRE2, ADGRE3, ADGRE5, ADGRF1, ADGRF2P, ADGRF3, ADGRF4, ADGRF5, ADGRG1, ADGRG2, ADGRG3,
ADGRG5, ADGRG6, ADGRG7, ADGRL1, ADGRL2, ADGRL3, ADGRL4, ADGRV1, ADH4, ADH5, ADH6, ADH7, ADHFE1, ADI1, ADIG, ADIPOR1, ADIPOR2, ADIRF, ADISSP, ADK, ADM, ADM2, ADM5, ADNP, ADNP2,
ADO, ADORA1, ADORA2A, ADORA2B, ADORA3, ADPGK, ADPRH, ADPRHL1, ADPRM, ADPRS, ADRA1A, ADRA1B, ADRA1D, ADRA2A, ADRA2B, ADRA2C, ADRB1, ADRM1, ADSL, ADSS1, ADSS2, ADTRP, AEBP1, AEBP2, AEN,
AFAP1, AFAP1L1, AFAP1L2, AFDN, AFF1, AFF3, AFF4, AFG1L, AFG2A, AFG2B, AFG3L2, AFMID, AFP, AFTPH, AGA, AGAP1, AGAP2, AGAP3, AGBL1, AGBL2, AGBL3, AGBL4, AGBL5, AGER, AGFG1,
AGFG2, AGGF1, AGK, AGL, AGMAT, AGMO, AGO1, AGO2, AGO3, AGO4, AGPAT1, AGPAT2, AGPAT3, AGPAT4, AGPAT5, AGPS, AGR2, AGR3, AGRN, AGRP, AGT, AGTPBP1, AGTR1, AGTR2, AGTRAP,
AGXT, AGXT2, AHCTF1, AHCY, AHCYL1, AHCYL2, AHDC1, AHI1, AHNAK, AHNAK2, AHR, AHRR, AHSA1, AHSA2P, AHSG, AIDA, AIF1, AIF1L, AIFM1, AIFM2, AIFM3, AIG1, AIM2, AIMP1, AIMP2,
AIP, AIPL1, AIRE, AIRIM, AJAP1, AJM1, AJUBA, AK1, AK2, AK3, AK4, AK5, AK6, AK7, AK8, AK9, AKAIN1, AKAP1, AKAP10, AKAP11, AKAP12, AKAP13, AKAP17A, AKAP19, AKAP3,
AKAP4, AKAP5, AKAP6, AKAP7, AKAP8, AKAP8L, AKAP9, AKIP1, AKIRIN1, AKIRIN2, AKNA, AKNAD1, AKR1A1, AKR1B1, AKR1B10, AKR1B15, AKR1C1, AKR1C2, AKR1C3, AKR1D1, AKR1E2, AKR7A2, AKT1, AKT1S1, AKT2,
AKT3, AKTIP, ALAD, ALAS1, ALCAM, ALDH16A1, ALDH18A1, ALDH1A1, ALDH1A2, ALDH1A3, ALDH1B1, ALDH1L1, ALDH1L2, ALDH2, ALDH3A1, ALDH3A2, ALDH3B1, ALDH3B2, ALDH4A1, ALDH5A1, ALDH6A1, ALDH7A1, ALDH9A1, ALDOA, ALDOC,
ALG1, ALG10, ALG10B, ALG11, ALG12, ALG13, ALG14, ALG1L1P, ALG1L2, ALG2, ALG3, ALG5, ALG6, ALG8, ALG9, ALK, ALKAL2, ALKBH1, ALKBH2, ALKBH3, ALKBH4, ALKBH5, ALKBH6, ALKBH7, ALKBH8,
ALMS1, ALOX12, ALOX12B, ALOX15, ALOX5, ALOX5AP, ALOXE3, ALPI, ALPK1, ALPK2, ALPK3, ALPL, ALPP, ALS2, ALS2CL, ALX3, ALX4, ALYREF, AMACR, AMBP, AMBRA1, AMD1, AMDHD1, AMDHD2, AMER1,
AMFR, AMH, AMHR2, AMIGO1, AMIGO2, AMIGO3, AMMECR1, AMMECR1L, AMN, AMN1, AMOT, AMOTL1, AMOTL2, AMPD1, AMPD2, AMPD3, AMPH, AMT, AMTN, AMZ1, AMZ2, ANAPC1, ANAPC10, ANAPC11, ANAPC13,
ANAPC15, ANAPC16, ANAPC2, ANAPC4, ANAPC5, ANAPC7, ANG, ANGEL1, ANGEL2, ANGPT1, ANGPT2, ANGPT4, ANGPTL1, ANGPTL2, ANGPTL4, ANGPTL6, ANGPTL7, ANGPTL8, ANK1, ANK2, ANK3, ANKAR, ANKDD1A, ANKDD1B, ANKEF1,
ANKFN1, ANKFY1, ANKH, ANKHD1, ANKHD1-EIF4EBP3, ANKIB1, ANKLE1, ANKLE2, ANKMY1, ANKMY2, ANKRA2, ANKRD1, ANKRD10, ANKRD11, ANKRD12, ANKRD13A, ANKRD13B, ANKRD13C, ANKRD13C-DT, ANKRD13D, ANKRD16, ANKRD17, ANKRD18A, ANKRD18B, ANKRD2,
ANKRD20A3P, ANKRD20A4P, ANKRD20A8P, ANKRD22, ANKRD23, ANKRD24, ANKRD26, ANKRD27, ANKRD28, ANKRD29, ANKRD31, ANKRD33, ANKRD33B, ANKRD34A, ANKRD35, ANKRD36, ANKRD36B, ANKRD36C, ANKRD37, ANKRD39, ANKRD40, ANKRD40CL, ANKRD42, ANKRD44, ANKRD45,
ANKRD46, ANKRD49, ANKRD50, ANKRD52, ANKRD53, ANKRD54, ANKRD55, ANKRD6, ANKRD60, ANKRD62, ANKRD63, ANKRD65, ANKRD7, ANKRD9, ANKS1A, ANKS1B, ANKS3, ANKS4B, ANKS6, ANKUB1, ANKZF1, ANLN, ANO1, ANO10, ANO2,
ANO3, ANO4, ANO5, ANO6, ANO7, ANO8, ANO9, ANOS1, ANP32A, ANP32B, ANP32E, ANPEP, ANTKMT, ANTXR1, ANTXR2, ANTXRL, ANXA1, ANXA10, ANXA11, ANXA13, ANXA2, ANXA2R, ANXA3, ANXA4, ANXA5,
ANXA6, ANXA7, ANXA8, ANXA8L1, ANXA9, AOAH, AOC2, AOC3, AOPEP, AOX1, AP1AR, AP1B1, AP1G1, AP1G2, AP1M1, AP1M2, AP1S1, AP1S2, AP1S3, AP2A1, AP2A2, AP2B1, AP2M1, AP2S1, AP3B1,
AP3B2, AP3D1, AP3M1, AP3M2, AP3S1, AP3S2, AP4B1, AP4E1, AP4M1, AP4S1, AP5B1, AP5M1, AP5S1, AP5Z1, APAF1, APBA1, APBA2, APBA3, APBB1, APBB1IP, APBB2, APBB3, APC, APC2, APCDD1,
APCDD1L, APEH, APEX1, APEX2, APH1A, APH1B, API5, APIP, APLF, APLN, APLNR, APLP1, APLP2, APMAP, APOA1, APOA2, APOA4, APOA5, APOB, APOBEC1, APOBEC3A, APOBEC3B, APOBEC3C, APOBEC3D, APOBEC3F,
APOBEC3G, APOBEC3H, APOBEC4, APOBR, APOC2, APOC3, APOD, APOE, APOH, APOL1, APOL2, APOL3, APOL6, APOLD1, APOM, APOO, APOOL, APP, APPBP2, APPL1, APPL2, APRT, APTX, AQP1, AQP10,
AQP11, AQP12A, AQP3, AQP4, AQP5, AQP6, AQP7, AQP8, AQR, AR, ARAF, ARAP1, ARAP2, ARAP3, ARB2A, ARC, ARCN1, AREG, AREL1, ARF1, ARF3, ARF4, ARF5, ARF6, ARFGAP1,
ARFGAP2, ARFGAP3, ARFGEF1, ARFGEF2, ARFGEF3, ARFIP1, ARFIP2, ARFRP1, ARG1, ARG2, ARGLU1, ARHGAP1, ARHGAP10, ARHGAP11A, ARHGAP11B, ARHGAP12, ARHGAP15, ARHGAP17, ARHGAP18, ARHGAP19, ARHGAP20, ARHGAP21, ARHGAP22, ARHGAP23, ARHGAP24,
ARHGAP25, ARHGAP26, ARHGAP27, ARHGAP28, ARHGAP29, ARHGAP30, ARHGAP31, ARHGAP32, ARHGAP33, ARHGAP35, ARHGAP39, ARHGAP4, ARHGAP40, ARHGAP42, ARHGAP44, ARHGAP45, ARHGAP5, ARHGAP8, ARHGAP9, ARHGDIA, ARHGDIB, ARHGDIG, ARHGEF1, ARHGEF10, ARHGEF10L,
ARHGEF11, ARHGEF12, ARHGEF15, ARHGEF16, ARHGEF17, ARHGEF18, ARHGEF19, ARHGEF2, ARHGEF25, ARHGEF26, ARHGEF28, ARHGEF3, ARHGEF33, ARHGEF37, ARHGEF38, ARHGEF39, ARHGEF4, ARHGEF40, ARHGEF6, ARHGEF7, ARHGEF9, ARID1A, ARID1B, ARID2, ARID3A,
ARID3B, ARID3C, ARID4A, ARID4B, ARID5A, ARID5B, ARIH1, ARIH2, ARIH2OS, ARK2C, ARK2N, ARL1, ARL10, ARL11, ARL13A, ARL13B, ARL14, ARL14EP, ARL14EPL, ARL15, ARL16, ARL17A, ARL2, ARL2-SNX15, ARL2BP,
ARL3, ARL4A, ARL4C, ARL4D, ARL5A, ARL5B, ARL6, ARL6IP1, ARL6IP4, ARL6IP5, ARL6IP6, ARL8A, ARL8B, ARL9, ARLN, ARMC1, ARMC10, ARMC12, ARMC2, ARMC5, ARMC6, ARMC7, ARMC8, ARMC9, ARMCX1,
ARMCX2, ARMCX3, ARMCX4, ARMCX5, ARMCX6, ARMH1, ARMH2, ARMH3, ARMH4, ARNT, ARNT2, ARPC1A, ARPC1B, ARPC2, ARPC3, ARPC4, ARPC4-TTLL3, ARPC5, ARPC5L, ARPIN, ARPIN-AP3S2, ARPP19, ARPP21, ARRB1, ARRB2,
ARRDC1, ARRDC2, ARRDC3, ARRDC4, ARSA, ARSB, ARSD, ARSG, ARSJ, ARSK, ARSL, ART1, ART4, ART5, ARTN, ARV1, ARVCF, ARX, AS3MT, ASAH1, ASAH2, ASAH2B, ASAP1, ASAP2, ASAP3,
ASB1, ASB13, ASB14, ASB16, ASB18, ASB2, ASB3, ASB5, ASB6, ASB7, ASB8, ASB9, ASCC1, ASCC2, ASCC3, ASCL4, ASCL5, ASDURF, ASF1A, ASF1B, ASGR1, ASGR2, ASH1L, ASH2L, ASIC1,
ASIC2, ASIC3, ASL, ASMTL, ASNS, ASNSD1, ASPA, ASPG, ASPH, ASPHD1, ASPHD2, ASPM, ASPNAT, ASPRV1, ASPSCR1, ASRGL1, ASS1, ASTE1, ASTL, ASTN1, ASTN2, ASXL1, ASXL2, ASXL3, ATAD1,
ATAD2, ATAD2B, ATAD3A, ATAD3B, ATAD5, ATAT1, ATCAY, ATE1, ATF1, ATF2, ATF3, ATF4, ATF5, ATF6, ATF6B, ATF7, ATF7-NPFF, ATF7IP, ATF7IP2, ATG10, ATG101, ATG12, ATG13, ATG14, ATG16L1,
ATG16L2, ATG2A, ATG2B, ATG3, ATG4A, ATG4B, ATG4C, ATG4D, ATG5, ATG7, ATG9A, ATG9B, ATIC, ATL1, ATL2, ATL3, ATM, ATMIN, ATN1, ATOH1, ATOH8, ATOSA, ATOSB, ATOX1, ATP10A,
ATP10B, ATP10D, ATP11A, ATP11B, ATP11C, ATP13A1, ATP13A2, ATP13A3, ATP13A4, ATP13A5, ATP1A1, ATP1A3, ATP1A4, ATP1B1, ATP1B2, ATP1B3, ATP23, ATP2A1, ATP2A2, ATP2A3, ATP2B1, ATP2B2, ATP2B4, ATP2C1, ATP2C2,
ATP4A, ATP4B, ATP5F1A, ATP5F1B, ATP5F1C, ATP5F1D, ATP5F1E, ATP5IF1, ATP5MC1, ATP5MC2, ATP5MC3, ATP5ME, ATP5MF, ATP5MF-PTCD1, ATP5MG, ATP5MGL, ATP5MJ, ATP5MK, ATP5PB, ATP5PD, ATP5PF, ATP5PO, ATP6AP1, ATP6AP1L, ATP6AP2,
ATP6V0A1, ATP6V0A2, ATP6V0B, ATP6V0C, ATP6V0D1, ATP6V0D2, ATP6V0E1, ATP6V0E2, ATP6V1A, ATP6V1B1, ATP6V1B2, ATP6V1C1, ATP6V1C2, ATP6V1D, ATP6V1E1, ATP6V1E2, ATP6V1F, ATP6V1G1, ATP6V1G2, ATP6V1G2-DDX39B, ATP6V1G3, ATP6V1H, ATP7A, ATP7B, ATP8A1,
ATP8A2, ATP8B1, ATP8B2, ATP8B3, ATP8B4, ATP9A, ATP9B, ATPAF1, ATPAF2, ATPSCKMT, ATR, ATRAID, ATRIP, ATRN, ATRNL1, ATRX, ATXN1, ATXN10, ATXN1L, ATXN2, ATXN2L, ATXN3, ATXN7, ATXN7L1, ATXN7L2,
ATXN7L3, ATXN7L3B, AUH, AUNIP, AUP1, AURKA, AURKAIP1, AURKB, AUTS2, AVEN, AVIL, AVL9, AVP, AVPI1, AVPR1B, AVPR2, AWAT2, AXDND1, AXIN1, AXIN2, AXL, AZGP1, AZI2, AZIN1, AZIN2,
AZU1, B2M, B3GALNT1, B3GALNT2, B3GALT4, B3GALT6, B3GAT2, B3GAT3, B3GLCT, B3GNT2, B3GNT3, B3GNT4, B3GNT5, B3GNT6, B3GNT7, B3GNT8, B3GNT9, B4GALNT1, B4GALNT2, B4GALNT3, B4GALNT4, B4GALT1, B4GALT2, B4GALT3, B4GALT4,
B4GALT5, B4GALT6, B4GALT7, B4GAT1, B9D1, B9D2, BAALC, BAAT, BABAM1, BABAM2, BACE1, BACE2, BACH1, BACH2, BAD, BAG1, BAG2, BAG3, BAG4, BAG5, BAG6, BAHCC1, BAHD1, BAIAP2, BAIAP2L1,
BAIAP2L2, BAIAP3, BAK1, BAMBI, BANF1, BANK1, BANP, BAP1, BAP18, BARD1, BARHL1, BARX1, BARX2, BASP1, BATF, BATF2, BATF3, BAX, BAZ1A, BAZ1B, BAZ2A, BAZ2B, BBC3, BBIP1, BBLN,
BBOF1, BBOX1, BBS1, BBS10, BBS12, BBS2, BBS4, BBS5, BBS7, BBS9, BBX, BCAM, BCAN, BCAP29, BCAP31, BCAR1, BCAR3, BCAS1, BCAS2, BCAS3, BCAS4, BCAT1, BCAT2, BCCIP, BCDIN3D,
BCHE, BCKDHA, BCKDHB, BCKDK, BCL10, BCL11A, BCL11B, BCL2, BCL2A1, BCL2L1, BCL2L10, BCL2L11, BCL2L12, BCL2L13, BCL2L15, BCL2L2, BCL3, BCL6, BCL6B, BCL7A, BCL7B, BCL7C, BCL9, BCL9L, BCLAF1,
BCO1, BCO2, BCOR, BCORL1, BCR, BCS1L, BDH1, BDH2, BDKRB1, BDKRB2, BDNF, BDP1, BEAN1, BECN1, BEGAIN, BEND3, BEND4, BEND6, BEND7, BEST1, BEST2, BEST3, BEST4, BET1, BET1L,
BEX1, BEX2, BEX3, BEX4, BEX5, BFAR, BFSP1, BFSP2, BGLAP, BGN, BHLHA15, BHLHA9, BHLHE22, BHLHE23, BHLHE40, BHLHE41, BHMT, BICC1, BICD1, BICD2, BICDL1, BICDL2, BICRA, BICRAL, BID,
BIK, BIN1, BIN2, BIN3, BIRC2, BIRC3, BIRC5, BIRC6, BIRC7, BIVM, BIVM-ERCC5, BKGD, BLACE, BLCAP, BLID, BLK, BLM, BLMH, BLNK, BLOC1S1, BLOC1S2, BLOC1S3, BLOC1S4, BLOC1S5, BLOC1S5-TXNDC5,
BLOC1S6, BLTP1, BLTP2, BLTP3A, BLTP3B, BLVRA, BLVRB, BLZF1, BMAL1, BMAL2, BMERB1, BMF, BMI1, BMP1, BMP2, BMP2K, BMP3, BMP4, BMP6, BMP7, BMP8A, BMP8B, BMPER, BMPR1A, BMPR1B,
BMPR2, BMS1, BMX, BNC1, BNC2, BNIP1, BNIP2, BNIP3, BNIP3L, BNIP5, BNIPL, BOC, BOD1, BOD1L1, BOK, BOLA1, BOLA3, BOLL, BOP1, BORA, BORCS5, BORCS6, BORCS7, BORCS7-ASMT, BORCS8,
BPGM, BPHL, BPI, BPIFB1, BPIFB4, BPIFC, BPNT1, BPNT2, BPTF, BRAF, BRAP, BRAT1, BRCA1, BRCA2, BRCC3, BRD1, BRD10, BRD2, BRD3, BRD3OS, BRD4, BRD7, BRD8, BRD9, BRF1,
BRF2, BRI3, BRI3BP, BRICD5, BRINP2, BRINP3, BRIP1, BRIX1, BRK1, BRME1, BRMS1, BRMS1L, BROX, BRPF1, BRPF3, BRSK1, BRSK2, BRWD1, BRWD3, BSCL2, BSDC1, BSG, BSN, BSND, BST1,
BST2, BSX, BTAF1, BTBD1, BTBD10, BTBD16, BTBD18, BTBD19, BTBD2, BTBD3, BTBD6, BTBD7, BTBD8, BTBD9, BTC, BTD, BTF3, BTF3L4, BTG1, BTG2, BTG3, BTG4, BTK, BTLA, BTN2A1,
BTN2A2, BTN3A1, BTN3A2, BTN3A3, BTNL8, BTNL9, BTRC, BUB1, BUB1B, BUB3, BUD13, BUD23, BUD31, BYSL, BZW1, BZW2, C10orf143, C10orf55, C10orf62, C10orf67, C10orf71, C10orf90, C11orf16, C11orf24, C11orf52,
C11orf65, C11orf68, C11orf71, C11orf86, C11orf91, C11orf96, C11orf97, C11orf98, C12orf42, C12orf43, C12orf56, C12orf57, C12orf60, C12orf76, C13orf46, C14orf119, C14orf132, C14orf180, C14orf39, C14orf93, C15orf40, C15orf61, C15orf62, C16orf46, C16orf54,
C16orf86, C16orf89, C16orf95, C16orf96, C17orf100, C17orf107, C17orf113, C17orf58, C17orf67, C17orf75, C18orf21, C18orf32, C18orf54, C19orf12, C19orf25, C19orf33, C19orf38, C19orf44, C19orf47, C19orf48P, C19orf53, C19orf67, C19orf73, C19orf81, C19orf84,
C19orf85, C1D, C1GALT1, C1GALT1C1, C1GALT1C1L, C1orf105, C1orf116, C1orf122, C1orf141, C1orf159, C1orf167, C1orf174, C1orf185, C1orf198, C1orf21, C1orf210, C1orf216, C1orf226, C1orf232, C1orf35, C1orf50, C1orf52, C1orf53, C1orf54, C1orf56,
C1orf74, C1orf94, C1QBP, C1QC, C1QL1, C1QL2, C1QL3, C1QL4, C1QTNF1, C1QTNF12, C1QTNF2, C1QTNF4, C1QTNF5, C1QTNF6, C1QTNF7, C1QTNF8, C1QTNF9, C1R, C1RL, C1S, C2, C20orf141, C20orf144, C20orf203, C20orf204,
C20orf96, C21orf58, C21orf91, C22orf15, C22orf23, C22orf39, C22orf46P, C2CD2, C2CD2L, C2CD3, C2CD4A, C2CD4C, C2CD4D, C2CD5, C2orf15, C2orf42, C2orf68, C2orf69, C2orf72, C2orf76, C2orf78, C2orf81, C2orf92, C3, C3AR1,
C3orf18, C3orf36, C3orf38, C3orf49, C3orf52, C3orf62, C3orf70, C3orf80, C3orf85, C3orf86P, C4BPB, C4orf33, C4orf36, C4orf46, C4orf51, C4orf54, C5, C5AR1, C5AR2, C5orf15, C5orf22, C5orf24, C5orf34, C5orf46, C5orf47,
C5orf52, C5orf58, C5orf63, C5orf67, C6, C6orf118, C6orf120, C6orf132, C6orf136, C6orf141, C6orf163, C6orf47, C6orf52, C6orf58, C6orf62, C6orf89, C7orf25, C7orf57, C8A, C8G, C8orf33, C8orf34, C8orf44, C8orf48, C8orf58,
C8orf74, C8orf76, C8orf82, C8orf88, C9, C9orf152, C9orf40, C9orf43, C9orf72, C9orf78, C9orf85, CA1, CA10, CA11, CA12, CA13, CA14, CA2, CA4, CA5B, CA7, CA8, CA9, CAAP1, CAB39,
CAB39L, CABCOCO1, CABIN1, CABLES1, CABLES2, CABP1, CABP4, CABYR, CACFD1, CACHD1, CACNA1A, CACNA1C, CACNA1D, CACNA1E, CACNA1F, CACNA1G, CACNA1H, CACNA1S, CACNA2D1, CACNA2D2, CACNA2D3, CACNA2D4, CACNB1, CACNB3, CACNB4,
CACNG1, CACNG2, CACNG4, CACNG6, CACNG7, CACNG8, CACTIN, CACUL1, CACYBP, CAD, CADM1, CADM2, CADM3, CADM4, CADPS, CADPS2, CAGE1, CALB1, CALB2, CALCA, CALCB, CALCOCO1, CALCOCO2, CALCR, CALCRL,
CALD1, CALHM2, CALHM3, CALHM4, CALHM5, CALHM6, CALM1, CALM2, CALM3, CALML3, CALML4, CALN1, CALR, CALR3, CALU, CAMK1, CAMK1D, CAMK1G, CAMK2A, CAMK2B, CAMK2D, CAMK2G, CAMK2N1, CAMK2N2, CAMK4,
CAMKK1, CAMKK2, CAMKMT, CAMKV, CAMLG, CAMP, CAMSAP1, CAMSAP2, CAMSAP3, CAMTA1, CAMTA2, CAND1, CAND2, CANT1, CANX, CAP1, CAP2, CAPG, CAPN1, CAPN10, CAPN11, CAPN12, CAPN13, CAPN14, CAPN15,
CAPN2, CAPN3, CAPN5, CAPN6, CAPN7, CAPN8, CAPN9, CAPNS1, CAPRIN1, CAPRIN2, CAPS, CAPS2, CAPZA1, CAPZA2, CAPZB, CARD10, CARD11, CARD14, CARD16, CARD17P, CARD19, CARD6, CARD8, CARD9, CARF,
CARHSP1, CARINH, CARM1, CARMIL1, CARMIL2, CARMIL3, CARNMT1, CARNS1, CARS1, CARS2, CARTPT, CASC3, CASD1, CASK, CASKIN1, CASKIN2, CASP1, CASP10, CASP12, CASP14, CASP2, CASP3, CASP4, CASP6, CASP7,
CASP8, CASP9, CASQ1, CASR, CASS4, CAST, CASTOR1, CASTOR2, CASTOR3P, CASZ1, CAT, CATIP, CATSPER1, CATSPER4, CATSPERB, CATSPERD, CATSPERE, CATSPERG, CATSPERQ, CATSPERT, CATSPERZ, CAV1, CAV2, CAVIN1, CAVIN2,
CAVIN3, CBARP, CBFA2T2, CBFA2T3, CBFB, CBL, CBLB, CBLC, CBLL1, CBLN1, CBLN2, CBLN3, CBR1, CBR3, CBR4, CBS, CBX1, CBX2, CBX3, CBX4, CBX5, CBX6, CBX7, CBX8, CBY1,
CBY3, CC2D1A, CC2D1B, CC2D2A, CC2D2B, CCAR1, CCAR2, CCBE1, CCDC102A, CCDC102B, CCDC106, CCDC107, CCDC110, CCDC112, CCDC116, CCDC117, CCDC12, CCDC120, CCDC121, CCDC122, CCDC124, CCDC125, CCDC126, CCDC127, CCDC13,
CCDC134, CCDC136, CCDC137, CCDC138, CCDC14, CCDC140, CCDC141, CCDC142, CCDC144A, CCDC144NL, CCDC146, CCDC148, CCDC149, CCDC15, CCDC150, CCDC154, CCDC157, CCDC158, CCDC159, CCDC160, CCDC163, CCDC167, CCDC169, CCDC170, CCDC171,
CCDC172, CCDC174, CCDC175, CCDC177, CCDC178, CCDC18, CCDC180, CCDC181, CCDC183, CCDC184, CCDC185, CCDC186, CCDC187, CCDC190, CCDC191, CCDC192, CCDC194, CCDC196, CCDC197, CCDC198, CCDC200, CCDC22, CCDC24, CCDC25, CCDC27,
CCDC28A, CCDC28A-AS1, CCDC28B, CCDC3, CCDC30, CCDC32, CCDC33, CCDC34, CCDC38, CCDC39, CCDC40, CCDC42, CCDC43, CCDC47, CCDC50, CCDC51, CCDC57, CCDC59, CCDC6, CCDC61, CCDC62, CCDC63, CCDC66, CCDC68, CCDC69,
CCDC7, CCDC70, CCDC71, CCDC71L, CCDC74A, CCDC74B, CCDC77, CCDC78, CCDC8, CCDC80, CCDC81, CCDC82, CCDC83, CCDC85A, CCDC85B, CCDC85C, CCDC86, CCDC87, CCDC88A, CCDC88B, CCDC88C, CCDC9, CCDC90B, CCDC91, CCDC92,
CCDC93, CCDC97, CCDC9B, CCER2, CCHCR1, CCIN, CCK, CCKBR, CCL14, CCL16, CCL17, CCL2, CCL20, CCL21, CCL24, CCL25, CCL26, CCL27, CCL3, CCL3L1, CCL4, CCL4L1, CCL5, CCL7, CCL8,
CCM2, CCM2L, CCN1, CCN2, CCN3, CCN4, CCN5, CCNA1, CCNA2, CCNB1, CCNB1IP1, CCNB2, CCNB3, CCNC, CCND1, CCND2, CCND3, CCNDBP1, CCNE1, CCNE2, CCNF, CCNG1, CCNG2, CCNH, CCNI,
CCNI2, CCNJ, CCNJL, CCNK, CCNL1, CCNL2, CCNO, CCNP, CCNQ, CCNT1, CCNT2, CCNY, CCNYL1, CCP110, CCPG1, CCR1, CCR10, CCR2, CCR3, CCR4, CCR5, CCR7, CCRL2, CCS, CCSAP,
CCSER1, CCSER2, CCT2, CCT3, CCT4, CCT5, CCT6A, CCT6B, CCT7, CCT8, CCZ1, CCZ1B, CD101, CD109, CD14, CD151, CD163, CD163L1, CD164, CD19, CD1D, CD200, CD209, CD22, CD24,
CD244, CD247, CD248, CD274, CD276, CD2AP, CD2BP2, CD300A, CD300E, CD300LD, CD300LF, CD300LG, CD302, CD320, CD33, CD34, CD36, CD37, CD3D, CD3G, CD4, CD40, CD44, CD46, CD47,
CD5, CD52, CD53, CD55, CD58, CD59, CD6, CD63, CD68, CD69, CD7, CD70, CD72, CD74, CD79A, CD80, CD81, CD82, CD83, CD86, CD8A, CD9, CD93, CD96, CD99,
CD99L2, CDA, CDADC1, CDAN1, CDC123, CDC14A, CDC14B, CDC16, CDC20, CDC20B, CDC23, CDC25A, CDC25B, CDC25C, CDC26, CDC27, CDC34, CDC37, CDC37L1, CDC40, CDC42, CDC42BPA, CDC42BPB, CDC42BPG, CDC42EP1,
CDC42EP2, CDC42EP3, CDC42EP4, CDC42EP5, CDC42SE1, CDC42SE2, CDC45, CDC50A, CDC50B, CDC5L, CDC6, CDC7, CDC73, CDCA2, CDCA3, CDCA4, CDCA5, CDCA7, CDCA7L, CDCA8, CDCP1, CDCP2, CDH1, CDH10, CDH11,
CDH12, CDH13, CDH15, CDH16, CDH17, CDH18, CDH2, CDH20, CDH22, CDH23, CDH24, CDH26, CDH3, CDH4, CDH5, CDH6, CDH7, CDH8, CDH9, CDHR1, CDHR2, CDHR3, CDHR4, CDHR5, CDIN1,
CDIP1, CDIPT, CDK1, CDK10, CDK11A, CDK11B, CDK12, CDK13, CDK14, CDK15, CDK16, CDK17, CDK18, CDK19, CDK2, CDK20, CDK2AP1, CDK2AP2, CDK3, CDK4, CDK5, CDK5R1, CDK5R2, CDK5RAP1, CDK5RAP2,
CDK5RAP3, CDK6, CDK7, CDK8, CDK9, CDKAL1, CDKL1, CDKL2, CDKL3, CDKL4, CDKL5, CDKN1A, CDKN1B, CDKN1C, CDKN2A, CDKN2AIP, CDKN2B, CDKN2C, CDKN2D, CDKN3, CDNF, CDON, CDPF1, CDR2, CDR2L,
CDRT4, CDS1, CDS2, CDT1, CDV3, CDX2, CDX4, CDYL, CDYL2, CEACAM1, CEACAM16, CEACAM18, CEACAM19, CEACAM20, CEACAM21, CEACAM6, CEACAM7, CEACAM8, CEBPA, CEBPB, CEBPD, CEBPE, CEBPG, CEBPZ, CEBPZOS,
CECR2, CEL, CELA2B, CELF1, CELF2, CELF3, CELF4, CELF5, CELF6, CELSR1, CELSR2, CELSR3, CEMIP, CEMIP2, CEMP1, CENATAC, CEND1, CENPA, CENPB, CENPBD1P, CENPC, CENPE, CENPF, CENPH, CENPI,
CENPK, CENPL, CENPM, CENPN, CENPO, CENPP, CENPQ, CENPS, CENPS-CORT, CENPT, CENPU, CENPV, CENPVL3, CENPW, CENPX, CEP104, CEP112, CEP120, CEP126, CEP128, CEP131, CEP135, CEP15, CEP152, CEP162,
CEP164, CEP170, CEP170B, CEP19, CEP192, CEP20, CEP250, CEP290, CEP295, CEP295NL, CEP350, CEP41, CEP43, CEP44, CEP55, CEP57, CEP57L1, CEP63, CEP68, CEP70, CEP72, CEP76, CEP78, CEP83, CEP85,
CEP85L, CEP89, CEP95, CEP97, CEPT1, CER1, CERCAM, CERK, CERKL, CERS1, CERS2, CERS4, CERS5, CERS6, CERT1, CES1, CES2, CES3, CES4A, CES5A, CETN2, CETN3, CETP, CFAP100, CFAP107,
CFAP119, CFAP126, CFAP141, CFAP144, CFAP157, CFAP161, CFAP184, CFAP20, CFAP206, CFAP20DC, CFAP210, CFAP221, CFAP251, CFAP263, CFAP276, CFAP298, CFAP298-TCP10L, CFAP299, CFAP300, CFAP36, CFAP410, CFAP418, CFAP43, CFAP45, CFAP46,
CFAP52, CFAP53, CFAP54, CFAP57, CFAP58, CFAP61, CFAP65, CFAP68, CFAP69, CFAP70, CFAP73, CFAP74, CFAP77, CFAP90, CFAP91, CFAP92, CFAP95, CFAP96, CFAP97, CFAP97D1, CFAP99, CFB, CFD, CFDP1, CFH,
CFI, CFL1, CFL2, CFLAR, CFP, CFTR, CGA, CGAS, CGB1, CGB2, CGB3, CGB7, CGGBP1, CGN, CGREF1, CGRRF1, CH25H, CHAC1, CHAC2, CHAD, CHADL, CHAF1A, CHAF1B, CHAMP1, CHAT,
CHCHD1, CHCHD10, CHCHD2, CHCHD3, CHCHD4, CHCHD5, CHCHD6, CHCHD7, CHCT1, CHD1, CHD1L, CHD2, CHD3, CHD4, CHD5, CHD6, CHD7, CHD8, CHD9, CHDH, CHEK1, CHEK2, CHERP, CHFR, CHGA,
CHGB, CHI3L1, CHI3L2, CHIC1, CHIC2, CHID1, CHIT1, CHKA, CHKB, CHKB-CPT1B, CHL1, CHLSN, CHM, CHML, CHMP1A, CHMP1B, CHMP2A, CHMP2B, CHMP3, CHMP4A, CHMP4B, CHMP4C, CHMP5, CHMP6, CHMP7,
CHN1, CHN2, CHODL, CHORDC1, CHP1, CHP2, CHPF, CHPF2, CHPT1, CHRAC1, CHRD, CHRDL1, CHRM1, CHRM3, CHRM4, CHRNA1, CHRNA3, CHRNA4, CHRNA5, CHRNA6, CHRNA7, CHRNA9, CHRNB1, CHRNB2, CHRNB4,
CHRNE, CHST1, CHST10, CHST11, CHST12, CHST13, CHST14, CHST15, CHST2, CHST3, CHST6, CHST7, CHST9, CHSY1, CHSY3, CHTF18, CHTF8, CHTOP, CHUK, CHURC1, CHURC1-FNTB, CIAO1, CIAO2A, CIAO2B, CIAO3,
CIAPIN1, CIART, CIB1, CIB2, CIB3, CIB4, CIBAR1, CIC, CIDEA, CIDEB, CIDEC, CIITA, CILK1, CILP, CILP2, CIMAP1B, CIMAP1C, CIMAP1D, CIMAP2, CIMAP3, CIMIP1, CIMIP2A, CIMIP2B, CIMIP2C, CIMIP4,
CIMIP5, CIMIP6, CINP, CIP2A, CIPC, CIRBP, CIROZ, CIRSR, CISD1, CISD2, CISD3, CISH, CIT, CITED1, CITED2, CITED4, CIZ1, CKAP2, CKAP2L, CKAP4, CKAP5, CKB, CKLF, CKLF-CMTM1, CKM,
CKMT2, CKS1B, CKS2, CLASP1, CLASP2, CLASRP, CLBA1, CLCA1, CLCA2, CLCA4, CLCC1, CLCF1, CLCN2, CLCN3, CLCN4, CLCN5, CLCN6, CLCN7, CLCNKA, CLCNKB, CLDN1, CLDN10, CLDN11, CLDN12, CLDN14,
CLDN15, CLDN16, CLDN18, CLDN2, CLDN23, CLDN24, CLDN25, CLDN3, CLDN4, CLDN5, CLDN6, CLDN7, CLDN9, CLDND1, CLDND2, CLEC10A, CLEC11A, CLEC12A, CLEC14A, CLEC16A, CLEC17A, CLEC19A, CLEC1A, CLEC20A, CLEC2B,
CLEC2D, CLEC3B, CLEC4A, CLEC4M, CLEC9A, CLECL1, CLGN, CLHC1, CLIC1, CLIC2, CLIC3, CLIC4, CLIC5, CLIC6, CLINT1, CLIP1, CLIP2, CLIP3, CLIP4, CLK1, CLK2, CLK3, CLK4, CLMB, CLMN,
CLMP, CLN3, CLN5, CLN6, CLN8, CLNS1A, CLOCK, CLP1, CLPB, CLPP, CLPS, CLPSL1, CLPSL2, CLPTM1, CLPTM1L, CLPX, CLRN1, CLSPN, CLSTN1, CLSTN2, CLSTN3, CLTA, CLTB, CLTC, CLTCL1,
CLU, CLUH, CLUL1, CLVS1, CLVS2, CLXN, CLYBL, CMAS, CMBL, CMC1, CMC2, CMC4, CMIP, CMKLR2, CMPK1, CMPK2, CMSS1, CMTM3, CMTM4, CMTM5, CMTM6, CMTM7, CMTM8, CMTR1, CMTR2,
CNBD2, CNBP, CNDP2, CNEP1R1, CNFN, CNGA1, CNGA4, CNGB1, CNGB3, CNIH1, CNIH2, CNIH3, CNIH4, CNKSR1, CNKSR2, CNKSR3, CNN1, CNN2, CNN3, CNNM2, CNNM3, CNNM4, CNOT1, CNOT10, CNOT11,
CNOT12, CNOT2, CNOT3, CNOT4, CNOT6, CNOT6L, CNOT7, CNOT8, CNOT9, CNP, CNPPD1, CNPY1, CNPY2, CNPY3, CNPY4, CNR1, CNR2, CNRIP1, CNST, CNTD1, CNTF, CNTFR, CNTLN, CNTN1, CNTN2,
CNTN4, CNTN5, CNTNAP1, CNTNAP2, CNTNAP3, CNTNAP3B, CNTNAP3C, CNTRL, CNTROB, COA1, COA3, COA4, COA5, COA6, COA7, COA8, COASY, COBL, COBLL1, COCH, COG1, COG2, COG3, COG4, COG5,
COG6, COG7, COG8, COIL, COL11A1, COL11A2, COL12A1, COL13A1, COL14A1, COL16A1, COL17A1, COL18A1, COL19A1, COL1A1, COL1A2, COL20A1, COL21A1, COL22A1, COL23A1, COL24A1, COL25A1, COL27A1, COL2A1, COL3A1, COL4A1,
COL4A2, COL4A3, COL4A4, COL4A5, COL4A6, COL5A1, COL5A2, COL6A1, COL6A2, COL7A1, COL8A1, COL8A2, COL9A1, COL9A2, COL9A3, COLEC10, COLEC11, COLGALT1, COLGALT2, COLQ, COMMD1, COMMD10, COMMD2, COMMD3, COMMD3-BMI1,
COMMD4, COMMD5, COMMD6, COMMD7, COMMD8, COMMD9, COMT, COMTD1, COP1, COPA, COPB1, COPB2, COPE, COPG1, COPG2, COPRS, COPS2, COPS3, COPS4, COPS5, COPS6, COPS7A, COPS7B, COPS8, COPS9,
COPZ1, COPZ2, COQ10A, COQ10B, COQ2, COQ3, COQ4, COQ5, COQ6, COQ7, COQ8A, COQ8B, COQ9, CORIN, CORO1A, CORO1B, CORO1C, CORO2A, CORO2B, CORO6, CORO7, CORO7-PAM16, COTL1, COX10, COX11,
COX14, COX15, COX16, COX17, COX18, COX19, COX20, COX4I1, COX4I2, COX5A, COX5B, COX6A1, COX6A2, COX6B1, COX6B2, COX6C, COX7A1, COX7A2, COX7A2L, COX7B, COX7B2, COX7C, COX8A, COX8C, COXFA4,
COXFA4L2, COXFA4L3, CP, CPA1, CPA2, CPA3, CPA4, CPA5, CPA6, CPAMD8, CPAP, CPB1, CPB2, CPD, CPE, CPEB1, CPEB2, CPEB3, CPEB4, CPED1, CPLANE1, CPLANE2, CPLX1, CPLX2, CPM,
CPNE1, CPNE2, CPNE3, CPNE4, CPNE5, CPNE6, CPNE7, CPNE8, CPNE9, CPOX, CPPED1, CPQ, CPS1, CPSF1, CPSF2, CPSF3, CPSF4, CPSF6, CPSF7, CPT1A, CPT1B, CPT1C, CPT2, CPTP, CPVL,
CPXM1, CPXM2, CR1L, CR2, CRABP2, CRACD, CRACDL, CRACR2A, CRACR2B, CRADD, CRAMP1, CRAT, CRB1, CRB2, CRB3, CRBN, CRCP, CRCT1, CREB1, CREB3, CREB3L1, CREB3L2, CREB3L3, CREB3L4, CREB5,
CREBBP, CREBL2, CREBRF, CREBZF, CREG1, CREG2, CRELD1, CRELD2, CREM, CRHBP, CRHR1, CRHR2, CRIM1, CRIP1, CRIP2, CRIP3, CRIPAK, CRIPT, CRIPTO, CRISP1, CRISP3, CRISPLD1, CRISPLD2, CRK, CRKL,
CRLF1, CRLF2, CRLF3, CRLS1, CRMP1, CRNKL1, CROCC, CROCC2, CROT, CRPPA, CRTAM, CRTAP, CRTC1, CRTC2, CRTC3, CRY1, CRY2, CRYAB, CRYBA1, CRYBA2, CRYBG1, CRYBG2, CRYBG3, CRYGB, CRYGC,
CRYGN, CRYGS, CRYL1, CRYM, CRYZ, CRYZL1, CS, CSAD, CSAG1, CSDC2, CSDE1, CSE1L, CSF1, CSF1R, CSF2, CSF2RA, CSF2RB, CSF3, CSF3R, CSGALNACT1, CSGALNACT2, CSHL1, CSK, CSKMT, CSMD1,
CSMD2, CSMD3, CSNK1A1, CSNK1D, CSNK1E, CSNK1G1, CSNK1G2, CSNK1G3, CSNK2A1, CSNK2A2, CSNK2B, CSPG4, CSPG5, CSPP1, CSRNP1, CSRNP2, CSRNP3, CSRP1, CSRP2, CSRP3, CST1, CST2, CST3, CST4, CST5,
CST6, CST7, CST9, CSTA, CSTB, CSTF1, CSTF2, CSTF2T, CSTF3, CSTPP1, CT45A1, CT45A10, CT55, CT62, CT83, CTAGE1, CTBP1, CTBP2, CTBS, CTC1, CTCF, CTCFL, CTDNEP1, CTDP1, CTDSP1
